Organism: Homo sapiens
Source: TFLink, small-scale evidence

Targets (3):
- EGR1 (early growth response 1): inferred by curator [TRRUST]; PMID 23029358, 29087512
- HEY1 (hes related family bHLH transcription factor with YRPW motif 1): inferred by curator [TRRUST]; PMID 29087512, 18503747
- TNFRSF12A (TNF receptor superfamily member 12A): inferred by curator [TRRUST]; PMID 29087512, 18503747

Transcription factor: MAML1 (mastermind like transcriptional coactivator 1)
